# gtp

Organism: Homo sapiens
Source: Harmonizome dataset GeneRIF Biological Term Annotations
Set type: biological term
Association: gene-biological term associations from literature-supported statements describing functions of genes
Measurement: association by literature curation

Genes (109):
ABCA4, ABCB1, ABCC1, ADCY2, ARF1, ARF4, ARF6, ARHGAP1, ARHGAP44, ARHGDIA, ARL6, ATL1, ATL2, CASR, CDC42, CDK5, CFTR, CGAS, CLP1, CNR1, CRHR1, CRP, DAPK1, DIS3, DNM1,
DNM1L, DNM2, ECT2, EDN1, EIF6, ETF1, F7, GBP1, GCH1, GCHFR, GEM, GLUD1, GMPR, GNAS, GNL3, GTPBP3, HDAC1, HRAS, ICAM1, IFI44, IFNG, IQGAP1, KRAS, KRT4, LRPAP1,
LRRK1, LRRK2, MDM2, MFN2, MLST8, MTMR3, MTOR, NEWENTRY, NF2, NFKB1, NISCH, NME1, NME2, NME4, NOL8, NPR1, NPR2, NUP153, PCK1, PIKFYVE, PLD1, PLK1, PPFIA1, PRPS1, PTK2B,
RAB11B, RAB27A, RAB3A, RAB5A, RAB6A, RAC1, RALB, RALGPS1, RAN, RAP1A, RAP1GAP, RAPGEF3, RASA1, RASA3, RHEB, RHOQ, RPTOR, RRAGB, SAMHD1, SAR1A, SBDS, SIGMAR1, SNCA, SOS1, SP1,
SREBF1, TAX1BP3, TERF2IP, TGM2, TH, TNPO1, TSN, TUBG1, VIM
